Organism: Escherichia coli K-12
Source: Gene Ontology annotations
Aspect: biological process
Evidence codes: IBA biological aspect of ancestor; IEA electronic annotation; IMP mutant phenotype

Genes annotated directly (2):
- yheT (putative hydrolase YheT): involved in, IBA
- fadD (long-chain-fatty-acid--CoA ligase): acts upstream of or within, IMP PMID:1649829

Genes annotated directly: involved in, IEA (10):
- fadI (3-ketoacyl-CoA thiolase FadI)
- glpQ (glycerophosphoryl diester phosphodiesterase GlpQ)
- pgpA (phosphatidylglycerophosphatase A)
- pldA (outer membrane phospholipase A)
- plsB (glycerol-3-phosphate 1-O-acyltransferase)
- rssA (putative patatin-like phospholipase RssA)
- tesA (multifunctional acyl-CoA thioesterase I and protease I and lysophospholipase L1)
- ugpQ (glycerophosphodiester phosphodiesterase UgpQ)
- yjjU (putative patatin-like phospholipase YjjU)
- yqeF (putative acyltransferase)

Further genes annotated to more specific terms (162):
fadJ, ydiR, rfbD, prpR, waaS, pssA, dxr, waaU, scpB, scpA, lapA, elbB, prpE, arnD, ispH, prpD, fabZ, MadA, lapB, gnsB, rfbA, arnT, gmhA, ynjF, wzzB,
waaZ, aas, yciA, clsB, lipB, opgE, kdsA, accD, clsA, accC, psd, waaO, caiD, idi, acpT, rfbC, fadE, glf, wbbK, clsC, paaH, acpS, paaF, yaeI, waaJ,
fabH, waaA, accA, wbbJ, lpxT, ispU, fabI, cfa, ynbA, cysQ, atoD, lpp, rffH, fabA, yegS, kdsD, wbbI, ispF, pagP, wcaA, gmhB, fadM, ispD, acnB, acpH,
ispB, ygcQ, paaJ, glmU, arnB, arnF, gnsA, yhbX, oxc, arnC, lpxL, lpxH, plsC, ydiO, ispA, cdh, kdsB, ispG, waaF, galU, hdhA, suhB, lpxP, rffG, accB,
lpxM, fabF, lplT, waaL, galF, ydiF, fabB, waaB, lpxB, arnA, paaG, rfbX, cdsA, hldE, dxs, waaP, ugd, waaY, fadH, eptC, pldB, arnE, atoA, dgkA, lpxD,
plsY, ais, fabR, fadA, lpxA, acpP, prpB, fadK, caiA, fabG, waaG, ispE, eptB, pgpB, waaQ, lpxK, kdsC, lpxC, rfaD, pgpC, lipA, fadB, wzxC, rfbB, fixB,
plsX, waaC, gutQ, prpC, ygcU, pgsA, wecA, gpsA, fabD, eptA, ackA, tesB

GO term: lipid metabolic process
The chemical reactions and pathways involving lipids, compounds soluble in an organic solvent but not, or sparingly, in an aqueous solvent. Includes fatty acids; neutral fats, other fatty-acid esters, and soaps; long-chain (fatty) alcohols and waxes; sphingoids and other long-chain bases; glycolipids, phospholipids and sphingolipids; and carotenes, polyprenols, sterols, terpenes and other isoprenoids.
Identifier: GO:0006629
Synonyms: lipid metabolism
Parent terms: is a primary metabolic process
Child terms with annotated genes: fatty acid metabolic process (58); phospholipid metabolic process (63); isoprenoid metabolic process (14); steroid metabolic process (1); lipid biosynthetic process (127); lipid catabolic process (34); lipid modification (26); glycerolipid metabolic process (23); fatty acid derivative metabolic process (8); liposaccharide metabolic process (71)
